pi3k
Homo sapiens, Harmonizome dataset Phosphosite Textmining Biological Term Annotations

Catalysis of the reaction: 1-phosphatidyl-1D-myo-inositol + ATP = a 1-phosphatidyl-1D-myo-inositol 3-phosphate + ADP + 2 H(+). (Gene Ontology, GO_0016303)

Set type: biological term
Association: protein-biological term associations by occurrence of biological term in abstracts of publications describing phosphosite on protein
Measurement: association by text-mining

Genes (217):
TIGIT, ATXN1, RPTOR, CEACAM3, LIME1, PTEN, PDCD6IP, BRCA1, STAT5B, FOXO3, MCL1, PLD2, IRS1, PTK2, AR, GRB10, CREB1, PTPN11, STAT6, CSF1R, MYL12B, IL21R, EPHA2, IGF1R, RDX,
EZR, CHUK, TPM1, LIMK1, H2AX, H3C1, ACACA, PRKCQ, RPS6, TSC1, IL2RB, PHB1, ALYREF, GAB2, PPP1R12A, KDR, RUNX2, PTPN6, ERBB2, MAP2K1, PLCG2, AKT1S1, EIF4B, PPP2CA, PIK3R2,
SLC2A4, GAB1, RANBP3, CD300LF, SSH1, PIK3CD, PELP1, ESR1, TSC2, MAPK14, ERBB3, PTK2B, SP1, TLR5, SMAD5, FOXO4, SGK1, TOPBP1, CTNNB1, DAPP1, BCR, SPI1, PRKAA1, IKBKB, WNK1,
ZFYVE16, GATA1, PA2G4, P2RX6, PDGFRA, MDM2, GSK3A, PRKDC, MAPK1, WNK2, SLC12A3, GAPDH, PIK3CB, STAT1, PIK3AP1, PRKCI, AURKA, RB1, APP, RPS6KA1, CDKN1B, ARHGAP22, HSF1, MAPK8, CSF2RB,
PIKFYVE, CDK1, PRKCD, NPHS1, SLC6A3, NYAP2, MUC1, PLCG1, VIM, EGFR, ITGB2, EIF2AK3, MAPT, POLDIP3, BAX, CTTN, BCL2L11, JUN, CD19, FOXO6, MET, STK3, CCND1, EIF4EBP1, SMAD2,
PALLD, KCNH2, TLR8, TGFBR1, LCP2, PLA2G4A, RPS6KB1, FHIT, MPL, STAT5A, RICTOR, PDPK1, SRC, CHEK1, CCDC88A, KAT5, RARG, LAT, PRKD1, NFE2L2, MYC, EIF4G1, PDGFRB, DAB1, LRP6,
MSN, PPP1R14A, ERRFI1, TP53, SMAD1, CAV1, RPLP2, STK4, MST1R, ATM, ITGB4, NAGK, EP300, CCND2, EPOR, BMX, CDK2, TNK2, PIK3R1, PXN, MAP3K5, ACVR1B, EIF2S1, TBC1D4, EXOC4,
FOXO1, RAF1, NOS3, SHC1, BAD, ADK, CFL1, BIRC5, PRKCZ, CDKN1A, VAV1, RELA, RPS6KB2, MTOR, OCLN, KIT, MAP2K4, FGB, GRIA1, SHC3, KCNJ11, PIK3CG, MYD88, STAT3, CEBPA,
AKT1, CARHSP1, NDRG1, AKT2, CACNB2, INPP5D, SGK3, SET, ESYT1, FBXW7, SSTR2, RET, CD22, GSK3B, PFKFB2, NFKBIA, MAPK3
